mating projection base
Candida albicans SC5314, Gene Ontology annotations

The region where the mating projection meets the bulk of the cell, in unicellular fungi exposed to mating pheromone.

Identifier: GO:0001400
Parent terms: is a cellular anatomical structure; part of mating projection
Aspect: cellular component
Evidence codes: IDA direct assay

Genes annotated directly (1):
- CDC12 (septin): located in, IDA PMID:22408227
